Organism: Homo sapiens
Source: DISEASES (Jensen lab), knowledge channel; confidence from 1 to 5

Genes annotated directly (1):
- SLC34A2 (solute carrier family 34 member 2): confidence 5, MedlinePlus

Term: pulmonary alveolar microlithiasis
A lung disease that is characterized the accumulation of tiny fragments of calcium phosphate gradually accumulate in the alveoli of the lungs.
Identifier: DOID:12117
Synonyms: SLC34A2-related condition
Parent terms: is a calcinosis; is a lung disease
